allantoin catabolic process
Bos taurus, Gene Ontology annotations

The chemical reactions and pathways resulting in the breakdown of allantoin, (2,5-dioxo-4-imidazolidinyl)urea.

Identifier: GO:0000256
Synonyms: allantoin assimilation; allantoin breakdown; allantoin catabolism; allantoin degradation
Parent terms: is a allantoin metabolic process; is a catabolic process
Aspect: biological process
Evidence codes: IEA electronic annotation

Genes annotated directly (1):
- ALLC (allantoicase): involved in, IEA
